GSDMB (Homo sapiens): relations recorded in curated interaction databases

GSDMB interacts with AGT (BioGRID) [PMID 21988832]; APP (BioGRID) [PMID 21832049]; CLK1 (BioGRID) [PMID 26167880]; HIVEP1 (BioGRID) [PMID 21988832]; HNRNPH1 (BioGRID) [PMID 26760575]; IGFBP2 (BioGRID) [PMID 21988832]; ORM1 (BioGRID) [PMID 21988832]; PEBP1 (BioGRID) [PMID 21988832]; SERPINA1 (BioGRID) [PMID 21988832]; STAT3 (BioGRID) [PMID 34326684]; USP24 (BioGRID) [PMID 34326684].